Compounds and their targets, Probes & Drugs
Organism: Homo sapiens

PD133403: DRD2
PD133404: DRD2
PD133405: DRD2
QUINAGOLIDE: DRD2 (agonist); DRD1 (agonist); DRD5 (agonist)
NEMONAPRIDE: DRD2 (agonist, antagonist; biochemical pActivity 10.9); DRD3 (antagonist; biochemical pActivity 10.3)
APLINDORE: DRD2 (agonist, partial agonist; drug target)
PD 128907: DRD2 (agonist; biochemical pActivity 5.9; cellular pActivity 5.12); DRD3 (agonist; biochemical pActivity 7.7; cellular pActivity 5.25); OPRM1 (cellular pActivity 4.11)
SUMANIROLE: DRD2 (agonist; biochemical pActivity 8.1; cellular pActivity 7.19; drug target); DRD3 (biochemical pActivity 5.63; cellular pActivity 6.24); HTR1A (biochemical pActivity 7.14)
SB269652: DRD2 (allosteric modulator; biochemical pActivity 6.38; cellular pActivity 6.31); DRD3 (allosteric modulator; biochemical pActivity 9.0; cellular pActivity 8.41)
AS-8112: DRD2 (antagonist); DRD3 (antagonist)
Umespirone: DRD2 (antagonist); HTR1A (antagonist)
(+)-S-14297: DRD2 (antagonist; biochemical pActivity 5.5; cellular pActivity 6.6); DRD3 (antagonist; biochemical pActivity 7.4; cellular pActivity 7.9)
ALIZAPRIDE: DRD2 (antagonist; biochemical pActivity 6.7; drug target)
FLUPHENAZINE ENANTHATE: DRD2 (antagonist; drug target)
FLUPHENAZINE DECANOATE: DRD2 (antagonist; drug target)
paliperidone palmitate: DRD2 (antagonist; drug target)
UNC9994: DRD2 (biased agonist; biochemical pActivity 7.66; cellular pActivity 7.12)
EPIDEPRIDE: DRD2 (biochemical pActivity 10.37)
NORMETHADONE: DRD2 (biochemical pActivity 4.46); OPRM1 (biochemical pActivity 7.45); DRD3 (biochemical pActivity 5.37)
m-Tyramine: DRD2 (biochemical pActivity 4.7); DRD1 (biochemical pActivity 4.32); TAAR1 (cellular pActivity 6.12)
PD092256: DRD2 (biochemical pActivity 4.7); DRD1 (biochemical pActivity 5.43)
ecopipam: DRD2 (biochemical pActivity 4.79); DRD1 (biochemical pActivity 6.05)
PD092268: DRD2 (biochemical pActivity 4.8); DRD1 (biochemical pActivity 5.08)
PD092949: DRD2 (biochemical pActivity 4.82)
ANOLOBINE: DRD2 (biochemical pActivity 4.82); DRD1 (biochemical pActivity 4.44); SLC6A3 (biochemical pActivity 5.09)
PD092266: DRD2 (biochemical pActivity 4.82); DRD1 (biochemical pActivity 5.21)
PD178077: DRD2 (biochemical pActivity 4.82); DRD3 (biochemical pActivity 5.46); DRD4 (biochemical pActivity 4.8)
PD179922: DRD2 (biochemical pActivity 4.82); DRD3 (biochemical pActivity 5.8)
PD092278: DRD2 (biochemical pActivity 4.85)
PD092262: DRD2 (biochemical pActivity 4.85); DRD1 (biochemical pActivity 4.94)
(S)-BULBOCAPNINE: DRD2 (biochemical pActivity 4.85); DRD1 (biochemical pActivity 6.13)
PD181381: DRD2 (biochemical pActivity 4.85); HTR1A (biochemical pActivity 6.2)
PD181313: DRD2 (biochemical pActivity 4.92); HTR1A (biochemical pActivity 6.38)
SECANTIOQUINE: DRD2 (biochemical pActivity 5.0)
PD092272: DRD2 (biochemical pActivity 5.1); DRD1 (biochemical pActivity 4.97)
NORBOLDINE: DRD2 (biochemical pActivity 5.17); SLC6A3 (biochemical pActivity 4.78); DRD1 (biochemical pActivity 5.6)
PD092937: DRD2 (biochemical pActivity 5.19); DRD1 (biochemical pActivity 5.46)
PD183406: DRD2 (biochemical pActivity 5.24); DRD1 (biochemical pActivity 7.37)
(S)-(-)-8-Hydroxy-DPAT hydrobromide: DRD2 (biochemical pActivity 5.29); HTR7 (cellular pActivity 6.0); HTR1A (biochemical pActivity 8.7; cellular pActivity 8.12)
OSU-6162: DRD2 (biochemical pActivity 5.2; cellular pActivity 6.12); HTR1A (biochemical pActivity 5.59); DRD3 (cellular pActivity 5.88)
